Organism: Homo sapiens
Source: Harmonizome dataset GO Biological Process Annotations 2025
Set type: biological process
Association: gene-biological process associations from curated gene annotations
Measurement: association by literature curation

Genes (161):
HES5, EIF2AK3, BMP7, HYAL3, HOXD3, DLX2, IL17F, MRPL13, ETS2, COMP, DEAF1, CD44, BMP8B, XYLT1, TGM2, PRELP, PTH1R, GDF3, ALX4, PTRH2, HAPLN2, IHH, WNT5A, UCMA, HYAL2,
NFATC2, WWOX, COL27A1, INHA, TRIP11, IGF1, COL19A1, MATN3, NKX3-2, PAPSS1, BMP5, EN1, NOTUM, HAPLN4, NPRL3, RPS6KA3, CMKLR1, OPTC, EVC, ANKH, DLX6, WNT1, ANKRD11, OGN, ATP7A,
FGFR2, ITGB8, PTHLH, VCAN, HOXA13, SGPP2, GLI2, EPYC, TRPS1, RAB33B, ZBTB16, HOXA11, GHRL, TNFRSF11B, DLX3, HHIP, PPIB, SULF1, SPAM1, AKAP13, COL2A1, DDRGK1, LAMA5, COL13A1, MYOC,
HAPLN3, FBN1, CDH11, FGFR1, CNMD, TRAPPC2, CHD7, COL10A1, COL18A1, AHSG, DLX5, COL11A2, ARSL, MMP16, SULF2, NCAN, PKDCC, TFAP2A, GDF10, TLL1, CLEC3A, PCSK5, PAX1, UFD1, SPEF2,
DLL3, RBP4, GNAS, BCAN, RFLNA, PRDX1, NOG, COL9A2, TGFBR1, BMP1, SOX9, MMP14, KIAA1217, SOX5, ACAN, PKD1, COL1A1, BMP2, BPNT2, BMP3, PITX1, BMP6, DLX4, SOX6, VKORC1,
PLS3, DYM, SHOX, SHOX2, TBX4, TCOF1, BGLAP, ALPL, LECT2, GDF2, DLX1, MEPE, FGF8, SLC10A7, PHEX, WNT11, SH3PXD2B, TEAD4, ADAMTS4, GDF11, PTGER4, CREB3L2, TBX3, P3H1, EXTL1,
RFLNB, SNORC, COL1A2, GJA1, TGFB2, CHRD, CHI3L1, HAPLN1, FRZB, STC1, FGFR3

Gene set: skeletal system development
The process whose specific outcome is the progression of the skeleton over time, from its formation to the mature structure. The skeleton is the bony framework of the body in vertebrates (endoskeleton) or the hard outer envelope of insects (exoskeleton or dermoskeleton). (Gene Ontology, GO_0001501)
Link: http://amigo.geneontology.org/amigo/term/GO:0001501
